# urinary system cancer

Organism: Rattus norvegicus
Source: Rat Genome Database disease ontology annotations
Further genes annotated only to more specific terms: 8685
Evidence codes: ISO sequence orthology

An organ system cancer that is located in the kidneys, ureteres, bladder or urethra.

Genes annotated directly (2):
- Wnt2 (Wnt family member 2): ISO PMID:8064891
- Nqo1 (NAD(P)H quinone dehydrogenase 1): ISO PMID:17619904

Identifier: DOID:3996
Synonyms: cancer of the urinary tract; Cancer of Urinary Tract; Urinary Tract Cancer; urinary tract cancers; Urological Cancer; urological cancers
Parent terms: is a organ system cancer; is a urinary system disease; is a Urologic Neoplasms
Child terms with annotated genes: urinary bladder cancer (4704); kidney cancer (6506)
